# positive regulation of p38MAPK cascade

Organism: Homo sapiens
Source: miEAA, miRPathDB GO Biological process mature

microRNAs (1):
- hsa-miR-199a-3p
